LMX1A (LIM homeobox transcription factor 1 alpha)
Homo sapiens, ChEA3 tissue library, skin

Content: genes co-expressed with the factor in samples of this tissue

Co-expressed genes (300):
RP11-539D10.2, SNAPC5P1, IGHVIII-20-2, CLUHP8, OR51A9P, RP11-495P10.4, RP11-955H22.4, RESP18, GUCY2GP, ADAM24P, MTND1P5, MTND5P4, RP11-776A13.2, RP11-109E12.4, OR4A2P, SIGLEC21P, RP11-640A1.4, AC005178.1, AP000567.27, HLA-S, RP11-118M12.2, RP11-44N17.2, RP11-505P4.5, SPATA31D2P, TEKTL1,
DEFB113, CTD-2027G2.1, CHMP1AP1, RP11-503I22.2, OR2B8, RP11-690C23.5, FTH1P27, OR5AC4P, DUX4L33, OR4H12P, SLC9B1P4, OR5AC1, SERPINA2, DUX4L17, AC103564.6, HMGB3P13, ADIG, RP11-179D22.1, SLC6A18, RP11-536C10.19, OR2T2, VN1R5, OR52I1, FSCB, TM4SF5,
RBMXL2, RP11-242C24.3, C20orf202, CEACAM16, WIZP1, UROC1, RP13-726E6.2, CICP18, FIGLA, ENO1P2, FAM27E2, CICP19, PTCHD3P2, CTD-2501O3.2, RP11-698E18.1, ALLC, CYP11B1, OR51C4P, SNX18P24, FAM90A8, POLR3KP2, RP11-77B22.1, OR8A1, RBPJL, EIF4BP4,
ACTL7B, RP13-395E19.4, RPS7P2, GNAT3, OR7E108P, OR10AD1, TARDBPP1, TBXT, RP11-182E14.1, BTNL3, GPR31, OR6C68, RP11-719L21.1, OR7E87P, DMRTC1B, RP11-757O6.4, RP11-74K11.1, RARRES2P11, SLC7A15P, CH507-254M2.5, SPATA31D3, AC092568.1, SLC22A24, DUX4L19, COL6A4P2,
IL27, RP11-25D10.2, CORO7-PAM16, RPS3AP35, GAB4, MTND5P8, FAM177A1P1, PGLYRP2, GAD2, RP11-613H2.1, CLUHP10, THAP12P8, CR848007.5, RP11-807E13.3, TEX101, FAM30C, OR4N2, HMGB3P32, MTND5P40, PABPC1P13, OR7A3P, PGBP, TSEN15P3, RP4-810F7.1, DEFB106A,
RP1-127L4.10, ELOCP30, ACTR3BP6, CTB-60E11.12, RP11-111G20.3, RP4-551E13.2, OR10T2, MTND1P26, RP5-967N21.2, RP11-98P2.1, AC010141.4, FAT1P1, MARK2P15, UBE2DNL, PNLIPRP2, KRT18P50, ADAM3B, FTLP18, CCR12P, HMGCLL1, SNRPGP1, OR9I3P, OR4A41P, SPATA31A6, RP4-657M3.2,
AC127383.1, RPL12P45, CCT8L1P, OR52P2P, RP11-164N20.2, OR7E116P, RP13-177J6.3, OR5K4, RP11-810P12.6, OPTC, MTND2P3, RP1-90J4.2, FRG2GP, CTD-2151A2.3, MSGN1, RP11-97F8.1, AC023347.2, PLA2G12AP2, GXYLT1P2, RP11-137P24.5, SDR42E1P5, RP11-501M7.1, AC009969.1, RP11-434D2.8, DEFB126,
RP11-12D5.2, RP11-359P18.8, FECHP1, BMP15, RP11-338C15.2, VN1R6P, AC097499.2, OR52B1P, RP11-281P11.1, GSTA6P, SULT1D1P, KB-226F1.5, SPINT3, RP11-583F24.4, RP11-61G24.1, OR1B1, AVPR1B, NXPE2, OR1G1, RPL7P3, GXYLT1P6, AC152010.1, OR4A10P, FLYWCH1P1, IL4,
OR4A47, RP11-323I14__A.1, CH17-13I23.2, RP11-757O6.7, OR3A3, TULP3P1, RP11-432M8.11, RP11-585F1.8, MTND1P6, CHAT, CEACAMP4, RP11-131M6.1, RBMY1J, IGLL3P, FKBP4P7, RP11-691F15.1, KRT18P2, ADAM21P1, RP11-460B17.1, RP11-38O14.5, OR2AP1, MEIKIN, C5orf67, TRAV1-1, OR10R2,
CCDC42, AC087499.7, RP11-554D14.4, PHB1P2, RP1-139D8.6, TSPY5P, C16orf90, GAPDHP54, RGS21, GFRA4, RAX, IGHV7-81, TOPORSLP, RP11-62G11.1, CYP2AB1P, OR4F7P, KRT18P48, BOD1L2, DOCK11P1, VN2R3P, MCF2L, ACSM5P1, OR2F1, RP11-511I11.2, GAPDHP52,
RTEL1P1, NLRP2B, CT476828.20, AC104698.2, RBPJP2, CYP2G1P, AC006987.6, CICP16, VWC2L, H2AB1, KRT8P42, VDAC1P9, DUX4L18, KCNJ9, GARIN5B, CROCC, PPP1R26P4, RP11-126O22.8, NECAP1P1, BPIFA3, OR6C3, RP1-85D24.1, CTC-507E2.2, RP11-17M15.2, RP11-598D12.4,
ARL2BPP4, IGLCOR22-1, KRT8P46, DUX4L34, ELOA3P, HAPLN2, RP11-402P6.13, HDGFL1, CICP3, RP11-846F4.11, CASR, RP11-577N1.2, CTD-2302E22.1, RP11-857B24.2, RP11-452K20.1, TRIM43, AC005779.2, NPM2, SNX18P2, IGBP1P3, RAD23BP2, COL24A1, CROCCP1, ZNF705CP, MTND3P22
